Organism: Homo sapiens
Source: Harmonizome dataset GWASdb SNP-Phenotype Associations
Set type: phenotype
Association: gene-phenotype associations by manual GWAS curation
Measurement: genetic association by data aggregation from genome-wide association and other genetic association studies

Genes (159):
BARD1, TERT, CASC15, LMO1, CDKN2B-AS1, CDKN2B, SLC25A24, RTEL1, HACE1, PHLDB1, LRP1B, HSD17B12, KIF26B, DGKI, SHANK2, MGMT, LIN28B, SMYD3, SLC24A3, SLC35A3, EGFR, DBT, RSRC1, TRAF5, CPZ,
XPO4, DDX4, ACOT11, SSBP2, IKZF1, PLA2G4A, MIR205HG, CALCOCO2, KAZN, IL31RA, DNAH7, LRRC69, TIAM1, ABCA12, USP10, APBA2, KAT2B, LINC00189, DCC, ABCC1, SVBP, FARP1, CACNA1C, RLF, MORC3,
OGFRL1, FRMD8, PCSK6, IQSEC3, ITPR2, STIM2, PLD5, SLC39A10, MAN1B1, SHROOM3, LOC146513, ZMYND15, TTYH1, SLC71A1, LOC100507195, DRD1, TRMT13, SPHKAP, BTNL2, JARID2, STK4, ALKBH6, PEX14, SASS6, DOCK1,
RPRD2, CLIP3, NXPH1, SRGAP1, NR5A2, SKIC2, PNLIP, SCARB1, SLC22A4, GLCCI1, PTPRO, PAQR5, GPA33, ADARB2, AIFM2, SP100, ATF6, NRSN1, NKAIN3, UGT1A10, GTSF1, RNF168, IRF4, FAM13A, DPH6,
TOX, MRPL23, FOXP1, SH3YL1, ARHGEF10, OR2M7, ABCC13, SLC67A1-AS, MAMDC2, LOC285768, LEPR, DDAH1, SDK1, KCTD10, MED13L, PPA2, PARD3B, KCNK10, MMAB, ANKAR, SLC38A9, UBE3B, ARHGAP26, DLG2, PRKN,
GNAI1, NUDT3, PITPNM3, DOCK5, CDH23, TTLL6, TMEM222, CEP128, SFTA3, DAB1, PKHD1, PMS1, VWA3B, DLGAP1, GABRB1, AADACL3, SRBD1, PLSCR3, ARID1A, INSC, MSRA, EXT1, SPP2, LOXHD1, MARCHF1,
MTHFR, SLIT3, MVK, MROH2A, RAI1, MTUS1, ADGRB3, SASH1, ONECUT2

Set: malignant neoplasm of the central nervous system
Link: http://jjwanglab.org/gwasdb/gwasdb2/gwasdb2/go_trait/HP:0100836
